GO term: deactivation of mitotic spindle assembly checkpoint
Species: Homo sapiens
Database: Gene Ontology annotations
Description: A positive regulation of the mitotic metaphase/anaphase transition that results from deactivation of the mitotic spindle assembly checkpoint.
Identifier: GO:1902426
Synonyms: mitotic spindle assembly checkpoint silencing; mitotic spindle assembly deactivation
Parent terms: is a negative regulation of mitotic spindle assembly checkpoint signaling
Aspect: biological process
Evidence codes: IDA direct assay; IMP mutant phenotype

Genes annotated directly (3):
- MAD1L1 (mitotic arrest deficient 1 like 1): involved in, IDA PMID:19010891
- MAD2L1BP (MAD2L1 binding protein): involved in, IMP PMID:18022368
- PRAP1 (proline rich acidic protein 1): involved in, IDA PMID:24374861
